# Filippi syndrome

Organism: Homo sapiens
Source: DisGeNET, all sources
Class: Disease or Syndrome

Score 0.3 or more (1):
CKAP2L

Score below 0.1, mostly text-mined (5):
- CREBBP (CREB binding lysine acetyltransferase)
- MECP2 (methyl-CpG binding protein 2)
- RECQL4 (RecQ like helicase 4)
- ENOSF1 (enolase superfamily member 1)
- NF1P1 (neurofibromin 1 pseudogene 1)

UMLS: C0795940
